Disease: primary coenzyme Q10 deficiency 2
Species: Caenorhabditis elegans
Database: Alliance of Genome Resources disease annotations
Description: A primary coenzyme Q10 deficiency that has material basis in an autosomal recessive mutation of the PDSS1 gene on chromosome 10p12.1.
Identifier: DOID:0070239
Synonyms: COQ10D2; deafness-encephaloneuropathy-obesity-valvulopathy syndrome; hearing loss-encephaloneuropathy-obesity-valvulopathy syndrome; PDSS1-RELATED CONDITION
Parent terms: is a coenzyme Q10 deficiency disease
Evidence codes: IEA electronic annotation

Associated genes (1):
- coq-1 (All trans-polyprenyl-diphosphate synthase PDSS1): implicated via orthology, IEA based on PDSS1 (Hsa)
